Organism: Homo sapiens
Source: miEAA, miRTarBase mature

microRNAs (67):
hsa-miR-4284 hsa-miR-4778-3p hsa-miR-4446-5p hsa-miR-5693 hsa-miR-548bb-3p hsa-miR-4291 hsa-miR-545-5p hsa-miR-548j-3p hsa-miR-4768-3p hsa-miR-548ac hsa-miR-6888-5p hsa-miR-4691-5p hsa-miR-383-3p hsa-miR-5003-3p hsa-miR-6749-3p hsa-miR-3197 hsa-miR-4478 hsa-miR-548ae-3p hsa-miR-4433a-3p hsa-miR-6732-3p hsa-miR-3202 hsa-miR-150-5p hsa-miR-24-3p hsa-miR-6765-5p hsa-miR-548x-3p
hsa-miR-4767 hsa-miR-4533 hsa-miR-7160-5p hsa-miR-5582-3p hsa-miR-4649-3p hsa-miR-5006-3p hsa-miR-214-3p hsa-miR-186-3p hsa-miR-4683 hsa-miR-3929 hsa-miR-8063 hsa-miR-216a-3p hsa-miR-6079 hsa-miR-34a-3p hsa-miR-3681-3p hsa-miR-548aj-3p hsa-miR-6792-3p hsa-miR-4755-5p hsa-miR-548am-3p hsa-miR-548ah-3p hsa-miR-4693-5p hsa-miR-103a-2-5p hsa-miR-610 hsa-miR-1470 hsa-miR-548aq-3p
hsa-miR-1183 hsa-miR-4469 hsa-miR-761 hsa-miR-6875-3p hsa-miR-128-3p hsa-miR-3617-3p hsa-miR-6832-3p hsa-miR-26b-5p hsa-miR-3619-5p hsa-miR-548z hsa-miR-7977 hsa-miR-550b-3p hsa-miR-548d-3p hsa-miR-4667-3p hsa-miR-922 hsa-miR-623 hsa-miR-548h-3p

microRNA set: TNFSF15
